Organism: Homo sapiens
Source: miEAA, NPInter mature

microRNAs (17):
- hsa-miR-1224-3p
- hsa-miR-1322
- hsa-miR-146a-3p
- hsa-miR-146b-3p
- hsa-miR-1976
- hsa-miR-219a-1-3p
- hsa-miR-27a-3p
- hsa-miR-27b-3p
- hsa-miR-3138
- hsa-miR-3160-3p
- hsa-miR-4298
- hsa-miR-4315
- hsa-miR-493-3p
- hsa-miR-520a-3p
- hsa-miR-525-3p
- hsa-miR-589-3p
- hsa-miR-7153-5p

microRNA set: TMEM53
